PMC3568013-1471-2105-13-128-S5.xls-NME2-Unnamed 4 NME2
Homo sapiens, Enrichr library Rummagene transcription factors

Study: PMC3568013
Set type: gene sets mined from supplementary tables of open-access papers
Resource: https://rummagene.com/

Genes (231):
UBE2NL, CCT6A, RPL30, RPN2, KRT2, HAT1, KRT1, RBPJL, FILIP1, HNRNPH1, TUBB6, MX2, HSPA9, STRAP, MYH15, PPP1CA, PSMB4, NME1-NME2, DUSP29, ENO3, SNRPD3, UBE2K, CUL5, RUVBL2, ENO2,
ALDOA, UBR4, PSMB1, PTS, LYZ, PRKCZ, RAD23A, UBC, RANBP6, MX1, PPP1CC, ALPK1, KRT17, USH1G, SETSIP, EML5, HSPA1L, PKM, YWHAZ, PPP1R8, LDHAL6A, HSPD1, PKP4, RPL38, RPL7,
EED, EVI5L, EEF1A2, RBBP7, EEF1A1, UEVLD, EIF3B, SEC22B, PSMD12, SSB, LDHA, WDR77, TCP1, ESRRA, GPR35, POLR2H, CBR1, ST13P5, RTN4, EPPK1, EEF1A1P5, PRKDC, GXYLT1, LRRC17, SET,
NME1, CRNN, EIF2S3, ATIC, TUBA1C, UBE2N, G3BP1, TUBA4A, PAFAH1B2, ANP32B, FAM3C, NME2P1, PCBP1, ISYNA1, KRT9, CA2, PSMC2, RPS3, HTR1B, ARHGAP21, GDI2, SSBP1, EIF5AL1, SYTL3, RPLP2,
ACLY, PFN1, PHB1, DNMT1, AK2, RPS16, DCX, MED23, SF3B6, NAP1L1, EIF5A2, PPA1, SLC25A5, NARS1, KRT16, PSMD10, A1CF, DDX39A, SETD2, KRT24, PGM2, PRPS1, TRPC4, EIF3M, RAN,
TUBB1, NOSTRIN, KRT13, ABCE1, PPP1R7, STK38, PDIA6, RPS19, ZSWIM1, KRT10, CPVL, NME2, CSTB, LDHAL6B, RAB14, NF1, RPL23, HSPA8, ARHGAP45, CD207, EIF4A3, GLRX3, RPS23, CCT2, DYNC1H1,
KIF5B, CCT3, XRCC6, LSM2, CCT8, ENO1, LDHB, CACYBP, FH, KMT2E, YWHAB, PRDX1, IPO5, EIF3H, YBX3, PSAT1, EIF4A1, PGRMC1, RPL10L, RPL8, PSMA7, CD46, SNRPD1, EIF2S3B, EIF5A,
RPL4, GMPS, YWHAQ, GNAT1, RSPH9, RTN2, UBA1, CLNS1A, GAPDH, ALB, TRIM21, HYOU1, GSTP1, YWHAE, MDH2, RPL37A, ST13P4, PRMT5, GART, EEF1G, ATP5F1B, ARHGDIA, UCHL1, CCT5, MKI67,
MRPL14, IPO11, HNRNPL, ALDOC, PGD, KRT75, DIDO1, TUBB, C1QBP, SNRPB, PPP2R1A, TRIM28, RPA1, PSMA2, DIS3, ACP1, RHOXF1, ST13, ANP32E, HNRNPK, STIP1, PTPRC, ATP6V1G2, POLR1B, ADAMTS6,
TUBB4B, IFFO1, RPL37AP8, KRT14, GFAP, TXN
